Organism: Homo sapiens
Source: miEAA, miRTarBase mature

microRNAs (7):
hsa-miR-215-5p, hsa-miR-151a-3p, hsa-miR-124-3p, hsa-miR-192-5p, hsa-miR-1-3p, hsa-miR-26b-5p, hsa-miR-877-5p

microRNA set: HADH
